Organism: Pseudomonas aeruginosa PAO1
Source: Gene Ontology annotations
Aspect: biological process
Evidence codes: IBA biological aspect of ancestor; IEA electronic annotation

Genes annotated directly (2):
- kdsA (2-dehydro-3-deoxyphosphooctonate aldolase): involved in, IBA; IEA
- kdsB (3-deoxy-manno-octulosonate cytidylyltransferase): involved in, IBA

GO term: keto-3-deoxy-D-manno-octulosonic acid biosynthetic process
The chemical reactions and pathways resulting in the formation of keto-3-deoxy-D-manno-octulosonic acid, an acidic sugar present in lipopolysaccharides of the outer membranes of some Gram-negative bacteria.
Identifier: GO:0019294
Synonyms: KDO biosynthesis; KDO biosynthetic process; keto-3-deoxy-D-manno-octulosonic acid anabolism; keto-3-deoxy-D-manno-octulosonic acid biosynthesis; keto-3-deoxy-D-manno-octulosonic acid formation; keto-3-deoxy-D-manno-octulosonic acid synthesis
Parent terms: is a monosaccharide biosynthetic process; is a carboxylic acid biosynthetic process; part of lipopolysaccharide biosynthetic process
